Curated gene-disease associations, DisGeNET
Organism: Homo sapiens
Each line gives the genes, then the name.

RFT1 -> Congenital Disorder Of Glycosylation, Type In
DPM3 -> Congenital Disorder of Glycosylation, Type Io
TUBB3, KIF21A, TUBB2B -> Congenital Fibrosis of the Extraocular Muscles
AGPAT2, BSCL2, AGPS -> Congenital Generalized Lipodystrophy Type 1
BSCL2, AGPAT2 -> Congenital Generalized Lipodystrophy Type 2
NSDHL -> Congenital Hemidysplasia with Ichthyosiform Erythroderma and Limb Defects
PIK3CA -> Congenital Lipomatous Overgrowth, Vascular Malformations, and Epidermal Nevi
ETV6, NTRK3 -> Congenital Mesoblastic Nephroma
CYB5R3, CYB5A -> Congenital Methemoglobinemia
BMP5 -> Congenital Microtia
DMPK, NKX2-5, CNBP -> Congenital Myotonic Dystrophy
AQP2, AVPR2, PRKCA -> Congenital Nephrogenic Diabetes Insipidus
CLCN7, TNFSF11, FERMT3 -> Congenital Osteopetrosis
PDGFRA, TGFB2, TGFB3 -> Congenital abnormality of respiratory system
TEK -> Congenital abnormality of vein
PTPRF -> Congenital absence of breast with absent nipple
EFNB2 -> Congenital absence of lung
GCM2 -> Congenital absence of parathyroid gland
GLI3 -> Congenital absence of tibia
TSHZ1 -> Congenital absence, atresia and stricture of auditory canal (external)
PTPRF -> Congenital absent nipple
CYP11B1 -> Congenital adrenal hyperplasia due to 11-Beta-hydroxylase deficiency
CYP21A2 -> Congenital adrenal hyperplasia due to 21 hydroxylase deficiency
MPL -> Congenital amegakaryocytic thrombocytopenia
MYLK, NOTCH1 -> Congenital aneurysm of ascending aorta
SOX4, TTC37 -> Congenital anomaly of face
ATN1 -> Congenital anomaly of the kidney
CNGA2, TENM1 -> Congenital anosmia
RASA1 -> Congenital arteriovenous malformation
TF -> Congenital atransferrinemia
HAMP -> Congenital atresia of extrahepatic bile duct
CFTR, ADGRG2 -> Congenital bilateral aplasia of vas deferens
IRS4 -> Congenital central hypothyroidism
TRHR -> Congenital central hypothyroidism due to thyrotropin-releasing hormone receptor deficiency
GRM1 -> Congenital cerebellar ataxia
SLC26A3 -> Congenital chloride diarrhea
POT1 -> Congenital chromosomal disease
FBN2 -> Congenital contractural arachnodactyly
CACNA1E -> Congenital contracture
CBLIF -> Congenital deficiency of intrinsic factor
